Moyamoya Disease 1
Homo sapiens, Rat Genome Database disease ontology annotations

Identifier: DOID:9005580
Synonyms: MYMY1; spontaneous occlusion of the circle of Willis
Parent terms: is a Moyamoya disease
Evidence codes: IAGP association of genotype and phenotype

Genes annotated directly (1):
- GUCY1A1 (guanylate cyclase 1 soluble subunit alpha 1): IAGP from ClinVar
